Organism: Rattus norvegicus
Source: miEAA, GO Annotations indirect mature

microRNAs (4):
- rno-miR-1-3p
- rno-miR-29a-3p
- rno-miR-378a-3p
- rno-miR-9a-5p

microRNA set: muscle cell development (GO:0055001)
